microRNA set: GO0042417 dopamine metabolic process
Species: Mus musculus
Database: miEAA, miRWalk GO mature

microRNAs (8):
- mmu-miR-324-3p
- mmu-miR-132-3p
- mmu-miR-15a-5p
- mmu-miR-19b-3p
- mmu-miR-301b-3p
- mmu-miR-24-3p
- mmu-miR-124-3p
- mmu-miR-340-5p
